# ZNF34 (zinc finger protein 34)

Organism: Homo sapiens
Source: ChEA3 tissue library, circulatory
Content: genes co-expressed with the factor in samples of this tissue

Co-expressed genes (300):
NCBP2AS2, ZNF821, AP000347.4, IQCC, KRT10, CRIP1, KCNN1, FBXL15, QTGAL, EZR, IL23A, CDKN2D, PI4KAP1, RGS14, COXFA4P2, MRPL57, RP13-228J13.6, CYP2W1, GPR84, FGF22, FAAHP1, AC013429.4, C10orf95, TRAF2, ADA,
AP000580.1, RP11-118F2.2, RP11-30K9.7, RP3-399J4.2, SGPP2, CTRL, FRG1KP, RP5-1056L3.3, TRGV2, DGAT1, AC007881.4, LTB, DSG3, AC073325.2, C2orf15, FUT6, EXOSC1, RP11-566K19.12, MTHFS, RP11-115D7.3, EIF4EBP3, GADD45G, CRTAM, AFG3L1P, HSPE1P7,
RP11-193F5.4, PEX39, AK7, RP11-502F1.2, CFAP52, CDHR1, NAP1L4P1, DUSP2, UQCC4, SLC25A41, DOK2, SLC2A8, RP11-425L10.1, PGP, SCNM1, ADGRG4, TBX21, NINJ1, AC015977.5, RP11-546B8.3, NPIPA3, SMIM1, XXBAC-BCX105G6.12, AC096649.1, CTB-88F18.3,
CARM1LP, RPL34P33, ARHGAP45, GZMH, RP11-25H11.1, SYF2, APOBEC3H, TOE1, RP5-994D16.12, TNFRSF4, AC093106.4, RP11-577H5.1, TMEM210, COX4I1P2, RP11-434J24.2, RP11-451M19.2, BICDL1, RP11-631M6.2, SH2D1A, RP3-454G6.2, RPL21P42, RPS29P6, RP11-57G10.1, RP11-34P1.4, LYPD3,
CTD-3141N22.1, TREM2, RP11-366L18.1, RPL10AP5, RPL21P107, RP11-343B5.1, HSBP1P2, CCDC174, KMT5C, AC074019.2, RP11-10G12.2, PDCD5P2, LPAL2, ELOCP32, RPL35P8, ARL6IP1P3, GZMM, LYLDT1, RP3-522D1.2, AC090154.1, RP3-455J7.3, CTC-550B14.1, AC083863.5, CFHR3, CYCSP46,
RPL21P103, RP11-216N21.1, RP11-157L10.1, CTD-2014B16.2, RP11-104C4.6, RP11-666A8.11, RPL21P40, TMPRSS7, AC098828.3, AC004824.1, AC004824.2, RP11-108B14.4, NELL2, ZNF57, RPL36AP53, ZNF165, AC006445.7, ACER1, CTD-2583A14.1, RPS27P15, AC006445.6, RP11-318G8.1, APOC1P1, RP11-321A17.3, RP11-77K12.7,
RP11-497K15.1, RPL38P4, CELA2A, RP11-72H11.1, STX4, RAC1P1, RP11-360D2.2, TMEM238, RPL35P9, CYP2D7, BEST2, AC072052.7, RP11-331G2.6, AC005262.4, FOSB, HIGD1AP10, RPL27AP, CHMP4A, TP53AIP1, AL353898.1, RP11-147K6.2, FTH1P10, TRAV12-3, HCST, EOMES,
WHRN, MYL11, SLC6A11, CEACAM21, PSMA6P2, NAMPTP1, RPL31P59, RIPK3, SEM1P1, RP13-235E23.1, AC017079.4, CRIP1P4, IPO7P1, MYL6P1, RP11-175B9.3, AC005786.3, RP11-216P16.6, RP11-734C14.2, AL928654.7, TNFRSF18, RGS17P1, RP11-389O22.5, TIGIT, AC068538.2, TRPM2,
THAP2, TEKT2, AC004938.5, TJAP1, RP11-436J20.1, LIME1, AL121657.4, RP11-446E24.4, AF165138.7, RPS12P2, CWC25, RP11-510M2.7, ARMH1, RPL23AP8, CTC-463N11.1, RP11-641C17.1, RP11-270C12.3, S100A8, RPL23AP44, RP11-191L9.5, BCRP3, FAM209B, KRTCAP3, RPL21P7, RPL21P6,
AL355480.3, FCER1A, IPMKP1, RPL37P23, NUBP1, RP11-112N19.1, RPS17P8, AC005086.1, CD52, LSM10, RPL23AP12, PCIF1, RP1-95L4.3, GPR171, CCL15, RPL23AP3, RPL21P126, AC108925.1, AC093716.1, NIFKP3, TMEM52B, MICOS10P2, RP11-259P15.1, RP11-213N20.1, RP1-6P5.2,
RP11-291H24.1, GSTP1P1, RP11-360O19.5, DNLZ, RP11-166B14.1, BATF3, SERTAD1, HLA-DRB6, RP11-209A2.1, RPL34P23, RPP38, RP11-157F20.1, H2BW2, PCP2, OTOG, IGSF22, RP11-478C6.4, RPS12P24, RPL23AP46, GNG5P3, TBC1D3I, AC208162.1, AC225828.1, AC254847.1, HSPE1P6,
RP3-403A15.1, RP11-715I4.1, USP9YP3, CDC42P6, AC012671.2, CYCSP55, RPL41P2, RP11-953B20.2, RP4-570O12.2, RAPSN, RP11-438P9.1, HRK, CYP2F1, OR8S1, EIF5P1, MRNIP, AL691477.1, RPL39P, RP11-124G5.1, RP11-120J4.1, WASHC2EP, FXYD7, RP11-307O1.1, PA2G4P4, RP1-102E24.9
